# alzheimer's disease

Organism: Homo sapiens
Source: Harmonizome dataset GWASdb SNP-Disease Associations
Set type: disease
Association: gene-disease associations by manual GWAS curation
Measurement: genetic association by data aggregation from genome-wide association and other genetic association studies

A tauopathy that results in progressive memory loss, impaired thinking, disorientation, and changes in personality and mood starting and leads in advanced cases to a profound decline in cognitive and physical functioning and is marked histologically by the degeneration of brain neurons especially in the cerebral cortex and by the presence of neurofibrillary tangles and plaques containing beta-amyloid. It is characterized by memory lapses, confusion, emotional instability and progressive loss of mental ability. (Human Disease Ontology, DOID_10652)

Genes (1588):
TOMM40, APOC1, NECTIN2, MCM8, TMEM150B, APOE, UIMC1, CLU, CR1, HELQ, PRIM1, BRSK1, ABCA7, RHBDL2, EXOC3L2, PRRC2A, LIN28B, WNT16, FAM3C, ZNF483, ASH2L, SORL1, MS4A6A, TLK1, PPP1R37,
BCL3, PTK2B, RXRG, SKOR2, POLG, HMGA2, FNDC4, TREM2, BCAM, PCDH11X, SYCP2L, BCAS3, MSRB3, CD2AP, TRPC4AP, BZW2, SPON1, GAB2, TDRD3, CCDC85A, FRMD4A, MTHFD1L, EDEM2, ZCWPW1, CPED1,
EXO1, NLRP11, CACNA1G, F5, CYP19A1, GLIS3, GNL3, NKPD1, SLC24A4, CRTC1, FERMT2, LOC100128714, ANKRD55, CTNNA2, BEGAIN, PDE7B, SAP30L, CELF1, TRIM66, CELF2, CLMN, MYO16, RBM6, LHFPL6, PICALM,
PVR, METAP1D, CASS4, ZNF292, TGM6, KLHDC8B, FTO, CRADD, NUSAP1, KDM3B, GCFC2, PHF21A, GPC6, FMN2, NDUFAF6, SP6, KPNA3, ASTN2, MOBP, EMC1, UPP2, EEFSEC, AKT3, GRIN2B, MS4A4E,
WIF1, PALM2AKAP2, WDR41, AFF1, OLFM2, EFNA5, LRP1B, CYCS, BANP, PNP, RPSAP52, SLC4A8, ADGRA2, SLC14A2, ECE2, F13A1, GABRG3, PPP1R3B, SPPL2A, DPP4, FBXW8, TRIP4, SCIMP, VAT1L, ANO4,
LTBP2, SLC16A7, SPOCK1, UNC5C, ST18, STK32B, EXOC4, DCHS2, SLC44A4, FRMD6, PARVB, TLE4, CADPS2, NKAIN2, BOK, VSNL1, AP2A2, SHB, CDH4, PLPP4, SIMC1, LRAT, CLPTM1, PRUNE2, ARHGAP20,
ACKR1, NCS1, SQSTM1, CLEC16A, COL18A1, GLYATL3, RORA, LUZP2, CSMD1, MEGF10, DMXL1, PRRC2C, CCDC83, VPS13B, BIN1, MPZL1, HECW1, CSMD2, ELMO1, ATXN7L1, FARP1, TACR3, SLC1A7, CCDC134, SLC35F1,
ZNF536, CDC45, LOC100379224, NCR2, TDRD10, NALCN, TRAF3IP2-AS1, CNTN5, LOC390956, TTC27, ADCY8, RELN, MROH8, SLC4A1AP, ZBP1, LIMS2, DNAH11, MPP7, SLC44A5, B3GALNT1, IQCH, FLJ32955, KIRREL3, PLEKHG1, CAMK4,
LIPC, SLC9A9, CIT, PLXNA4, FMNL2, SGCD, APOC4, UTP20, CD93, ADAMTS9-AS2, CDON, GATAD2B, CUBN, DYNC1H1, UNC13C, DSCAML1, MAGI2, PROP1, DUSP16, IL6R, STX2, HTR4, CDH20, HPCAL1, EML1,
EPHA1, PITPNC1, AGAP1, SLC39A1, STK24, ADCK1, KCNQ3, AKAP6, SELP, COL14A1, CYP7B1, CFAP45, GDA, AGBL4, DOK5, RIN3, EPB41L2, ZFHX4, LOC343052, DENND4B, SGIP1, ZNF320, LINC03122, PAK2, MDK,
STUM, DIAPH3, ANTXR1, GPM6A, PCNX1, POLN, GMDS, RNF44, CLVS1, RPN2, ERBB4, PIWIL1, MGST3, ARSB, NKX2-1, DAB1, SLC2A9, RBFOX1, FIG4, CLSTN2, PITRM1, PHLPP2, BASP1-AS1, STK11, CHD6,
NME9, PROX1-AS1, ZNF224, DIP2C, RSPO2, ADGRG1, NAV1, USP35, ZNF197, OSBPL10, CRLS1, RMDN2, RELB, CORT, SLC28A1, UTS2B, DISC1, NCAM1, EFR3A, LOC400794, ABCA1, CNTNAP2, MAL2, COL27A1, KCNMA1,
CPNE8, ARMC9, NRXN3, ST3GAL3, SREBF2, BANK1, CMTM8, TPRXL, ACOXL, TBC1D22A, MARCHF10, GEMIN7, XKR4, VCAN, LRP1, RASSF5, LINC03033, NXN, PTK2, PSMF1, DLGAP2, DAPP1, PPP1R11, RNFT2, SLCO3A1,
MS4A2, MLF2, SLC6A17, ADAMTS9, OPCML, TRPM7, GID8, PRDM5, RASGRP4, MAGI1, CACNA2D3, MCUB, CYP4F11, SLC25A45, GALNT17, NRG3, PLD5, COL4A4, SLC12A8, LRRC20, SEMA5A, TNRC6C, SAMSN1, BNIP2, TRIM15,
MS4A4A, CDHR1, DDR2, DOCK1, TANC2, ELAVL4, N4BP2L2, CERS3, WDR88, NHLRC2, TIMP2, IL34, NCOR2, ITPRID1, ZNF608, FYB2, GALNS, LRRC39, ASCC3, BRMS1L, TESC, SASH1, HDDC2, EPHB1, PDE4D,
EYA1, ATP6V0A4, TNR, CASP6, PLEKHM1, EGFLAM, MAPT, SCN2A, CTTNBP2, GRM1, ARHGEF38, RGS12, ZNF385D, CPS1, BICRAL, TAS1R2, PRKCE, PPFIA4, BCAR1, PPM1B, AEN, ITPR3, SHISAL2A, TMCO5B, DCC,
SPP2, CTNNA3, DBT, CFAP57, AK5, NCKAP5, RYR2, ZRANB1, ATP8B1, CASQ1, ITPR2, SELENBP1, TENM4, IQGAP2, RAB5B, DYNC2H1, CDKAL1, ADRB2, RPS6KA2, EFCAB14, PPP1R14C, CAP2, ADAMTS6, PTPRT, CDH9,
SGCZ, XYLT1, SLC25A14, FER1L4, DGCR8, CREB3L1, KANSL1, AMPH, TMEM132D, NEDD9, ARMC3, IPO13, RALGAPA1, LRIT2, ZNF385B, SEMA5B, WDR1, TEX38, TANGO2, L3MBTL4, EPAS1, SCN3A, FOXN3, RFX2, POTEA,
WWC1, SORCS2, ARHGAP27, PDCD11, THSD7A, C4orf17, PAK5, SCEL, FLJ33534, OTUD7A, PIEZO2, ABCC10, TAF5, STAT6, DAZAP1, PTPRD, ESRRB, ACSL4, LTBP1, CYB561, BMP5, CCN4, CDH13, CD86, ACTN1,
SIM2, LOC729911, RANBP1, MEGF11, ATP5MK, REPS1, GRK6, FRMD8, ZFYVE28, DLGAP1, MAN1A1, STK38L, SFRP2, CALHM2, TMEM14A, AUTS2, MICAL2, BCL9, TNFSF13B, FGF12, MADD, TBX15, ATP2B2, WIPI2, KCNV2,
FHDC1, LRRC41, GSTZ1, AOAH, CAPN13, TRMT13, ZDHHC8, DEFB122, COPA, PPRC1, DEPTOR, OPN5, CDH8, ATP8A1, ZNF124, MRM3, PGR, BRINP3, SCFD2, SLC13A1, POMT2, GALP, TEAD1, CBLC, B3GLCT,
KIF26B, MS4A3, DSCAM, GRIA4, CR2, CRHR1, IL16, HTRA1, TENM2, NAP1L1, ZNF257, KIF16B, ERGIC3, GPR137B, TMEM132C, PREX2, LOC285692, CD8A, RAPGEF4, INTS9, ST3GAL1, ZNF408, CFAP43, CSMD3, ZNRD2,
SMAD3, BPIFB3, CWF19L2, BMPR1B, GARIN1B, CBLB, TXNDC11, DPP9, MEIOB, PLBD1, FHIT, TNK1, GRAMD1B, COL23A1, TTC23, NCSTN, ANK1, SETBP1, CACNA1E, PLEKHA7, HAS2, SHISA9, SORCS1, CARMN, MAML2,
CCDC73, NDP, AFG1L, SHCBP1, DNER, RP9P, SYT9, LOC253573, NDUFV3, UNC79, ANK2, CRAT, WDR33, SEMA6D, ARHGAP24, HIPK1, GLOD4, CYP4F12, IL1RAPL1, MIPEPP3, DLEU7, FAXC, FZD3, MLN, CNTFR,
MEIS1, RBFOX3, ABTB2, TAP1, PLEKHG5, DDX10, DDAH1, LEMD2, ST6GAL1, WNK2, LINC02914, LARGE1, C17orf67, TRAPPC9, PLCB1, CPAMD8, LRRTM4, NRG2, PAIP2B, PEMT, CD33, DCAF17, RERE, UFSP2, PADI2,
MYOCD, CLIC5, PP2D1, DELEC1, MAP3K4, MSI2, PARD3B, CSRNP3, AUH, CNTLN, AXIN1, TRPM1, ATOSA, HLX, PVT1, ARHGAP44, PPP4R1L, NHSL1, ITPR1, MCTP1, GFOD1, RAB22A, CNTN4, GALNTL6, CA10,
GHR, NELL1, CIDECP1, ADD2, PRR5-ARHGAP8, THUMPD3, PDGFD, PASK, PGCKA1, ITGAM, EPHA5, NCK2, PCK1, ARHGAP45, DSG2, RBMS3, SLC71A1, SYNPR, SEMA4D, TTLL11, DNAH9, CSN3, TMTC2, PRIMA1, PTPRC,
INO80D, UBXN11, DIRC1, HAUS4, TRPC6, PILRA, PRKG1, MBNL1, DNAI1, PTPRM, ZNF229, AGTPBP1, PRMT8, PTN, AQP9, ZFP64, LOC158435, ROBO2, SCG5, KCNK16, GNB4, TMEM163, PPFIBP1, TEAD4, LOC284294,
SLC25A21, UBE2R2, TCF4, DSC1, PART1, LRRC4C, IVD, RPS9, CTIF, LOC100505718, MGAT5B, FAF2, MRC2, TUSC3, COL4A2, SLC35A3, CCND2, ATAD2, BIN3, CRIM1, SEMA3A, BABAM2, CADPS, REPIN1, ABHD17C,
COL22A1, PTPRB, DYNC1I1, ODAM, SNTG1, LSP1, HIVEP3, SLC30A8, SLC4A11, ASIC2, ZNF365, PLXDC2, ACR, MICAL3, NOS2, SLIT3, PALS2, ADGRL3, RIMS1, METTL15, ME1, ROR1, SNHG32, DNM3, BRCC3,
EVA1A, LHCGR, KRR1, C1orf87, OTULIN, ADARB2, ARHGAP18, ANKH, UBE2H, MIR99AHG, FAHD1, ALDH1L1, TRANK1, STYK1, FSTL5, HDAC9, RAP1GAP2, ATP8A2, GRHL2, RIT2, GNB1, GOLM1, HLA-F-AS1, C20orf173, DNAH12,
CRYL1, FBXO40, MBOAT1, FER1L6, LIPK, HGSNAT, ZNF423, FAM120A2P, SYDE2, IL1R2, CHST11, TRIM33, AGMO, ASAP1, TRIM14, DCAF12, KHDRBS2, PIK3C3, KCNAB2, KIAA0753, KCNT1, NEBL, GSTA3, PDE1B, MREG,
PRKN, MALRD1, DGKH, PDK1, LOC100288181, PHF2, LOC100506272, GABRA3, PSME4, TTC7A, GATA3, RREB1, CACNB1, FBXO5, FANCD2, YES1, RTN1, LHFPL3, PLPPR5, FBLN2, RAPGEF1, DENND6A, ZNF208, LINGO2, ADGRL2,
FGF14, TSHZ3, TGFBRAP1, DNAJC6, FANCC, FOCAD, COL4A1, SLC17A2, MECP2, ELOVL6, CAMK1D, FNTA, LOC284395, ITGA4, GSTA4, FAM216B, IRAG1, PLA2G2E, LMBR1, ERI3, CHIT1, CFAP96, LOC100505504, CSF1R, GRIN3B,
LMNA, CHN2, GLRX, SCN4A, RASGRF2, CAMTA1, LRRC3B, CCDC136, CHL1, WDR25, TMEM233, SNRPN, JAK2, NDUFA11, TLL1, GABRB3, ATP6V1C1, ZDHHC7, ASAP2, APBA1, ADCY2, VAV3, IGSF5, IRAK1, WWOX,
SCD5, RAMP1, ACTL8, GGA2, SLAMF1, CD101, RAB8B, GALNT18, ABCC1, FMN1, ADRA1A, LYPLAL1, HID1, FOXO3, PDSS2, KAT6B, LPP, LRRC38, ITGB3BP, CEP295, FAM120B, FBXL18, VIPR2, DNAH5, TACC2,
PCDH15, ZNF503-AS1, COX16, TPO, PPARG, MACROD2, SPMIP2, PTCHD4, C1orf21, NPAS3, XPR1, MYOM3, ENTREP2, SEC24D, LRFN2, TSPAN2, C9orf72, ARHGAP30, LOC100129620, TRIM63, SCAI, DRD3, MDGA2, RAD51B, GRID1,
SLC7A7, CAPZB, SLC39A11, PRKCA, RPGRIP1L, AJAP1, ATXN1, EPB41L4B, LRTM2, LOC643542, LINC01618, ZRANB2-DT, GPC5, MFN1, PKP4, LOC644838, POMK, PRAMENP, TYW2, KIAA0040, CDH23, CNTNAP5, SLC5A7, LRRC75A, MMAB,
FRK, NTM, SNX8, SF3B3, IQCE, SDR42E1, DYM, ANXA13, LSM10, P3H2, TUFT1, TFF2, GUCY1B2, PKIA, ARID5B, SDK1, NALF1, RPTOR, VANGL1, RRP15, PPP2R2C, ALDH1A3, FAM110A, SIDT1, SPDL1,
ABCG5, SNAP91, CNGB1, NIPBL, SMIM2-AS1, IRX3, GAA, VPS13C, ADAMTS18, AKAP12, ABCC4, SLC6A18, FIGLA, WDFY2, EYS, GNG4, DLG2, SYT7, CAST, LGI2, CNIH3, PRR5, MYO18B, CYFIP2, ANKRD2,
CNTNAP4, HOOK3, TMEM267, CABP1, MS4A14, SMARCD3, SOX5, LRRN2, SYNE1, SYN3, CEP85, RBM14-RBM4, ALPK1, BLOC1S5-TXNDC5, LOC650157, GRM8, BRD3, TTC28, ABLIM1, FAT3, METAP1, RAB3B, SNX10, PLB1, TLL2,
CDKN1C, CACNA2D1, NFASC, LRP2, EMILIN2, REM2, MAD1L1, COG4, CCDC125, GREM2, ADAMTSL1, OR2B3, ANK3, VGLL4, FLJ37035, CD274, EML6, ARAP2, RSU1, CHID1, TMLHE, ANO2, ATG10, RAVER2, EYA4,
RTL4, C14orf132, PGBD1, PLPPR1, TMEM209, TAC1, GRIK4, PRPSAP2, MYO10, TEK, ANO3, PKIB, WRN, PCDH9, NXF1, CALD1, DHRS2, LRRIQ1, KRABD5, WDFY3, REEP1, PLA1A, TTC23L, NFIB, NIBAN2,
ATP10B, KCNK2, COL1A2, PDZD2, MPHOSPH6, CNNM1, ARHGAP22, KSR2, NTRK2, DLC1, GIPC2, RYR3, VWA5A, STAMBPL1, PATJ, BTBD7, ATP10A, UBE3B, CC2D2A, SDAD1, NR1H4, SMARCA2, NKAIN3, EFCAB7, NOP16,
SLCO2B1, PPP2CB, CSNK2A2, CSRP2, NRCAM, SH2D4B, GRM7, RET, CACNG4, NCEH1, ZNF454, COL9A1, MCHR1, CLUHP3, OR4B1, MAT1A, EPSTI1, CLPB, RNF217-AS1, BAG6, GRHL1, ADIPOQ, ARHGAP31, SV2B, ACADM,
LGI1, EMSY, FHOD3, LOC100506207, TRPC4, CIPC, ALDH6A1, LINC00466, HIVEP2, ALPK2, DNM1L, STON1, TSPAN18, SH2D3C, NDST4, EGFR, ARHGAP10, SATB1, GSG1, CRMP1, THSD7B, GNAS, SLC3A1, NEK2, ZNF311,
BAZ2B, HFM1, GREB1, UXS1, PXDNL, PSMD13, TRIOBP, FAM53B, PPP1R1C, ABCC13, ITCH, EGF, CTBP2, SIL1, MASP1, TOX2, ECE1, MYO1H, PSD3, NETO1, LY86-AS1, WDFY3-AS2, THRB, TACC1, RBM28,
FAM124A, NOSTRIN, HDX, MAPK10, KIAA1671, PDE9A, BTBD2, PTCHD3, PTPN1, PEX14, LDB3, DSC3, DZANK1, ATF3, KCTD10, DOK6, ARL15, MBD5, COG2, HLA-DMB, CCDC178, IFT52, ANKRD31, CYP39A1, TNPO3,
C8B, ATG2B, MYLK, DEPDC1B, CUX1, EIF3F, PPP1R7, CTDP1, MAML3, ZNF682, NDST3, ZFYVE1, IL17A, ARSG, MKLN1, GRIA1, CGNL1, SLC22A4, CDK14, GRIP2, DPYD, UBE4B, ARAP3, LIPF, MYT1,
F8, CAPN5, CEP192, USH1C, ZNF829, KCND2, TSPAN14, GABBR2, MS4A5, CDCP2, ITGA1, PKP2, TATDN1, AGBL3, EFEMP1, KCNIP4, CATSPER4, DPP10, RSPH14, TAF4, UQCC2, VWF, TARS3, ADGRV1, MRM2,
HADHA, LAMC3, SLC25A24, RAB20, CCSER1, PARVG, MPPED2, HOXA11, GNA12, SHISA6, EMBP1, PRKAG2, EIF2AK4, VBP1, ATF7IP2, SLC8A1, FBLN5, TAFA1, PRIMPOL, FLT3, NEGR1, LOC389033, PDK3, CPNE3, ATP8B4,
PRDM16, CCDC3, PCDHA1, PFKP, GNG2, PM20D1, GRIK2, CECR3, COL26A1, CAGE1, CHKA, SSR3, CEP85L, KANK4, PIK3C2G, GLIS1, SLC35F2, ACTB, SLMAP, DIS3L2, PLA2G4A, LAX1, DTD1, TG, FLACC1,
HAGH, INPP1, SNX31, ATG5, ZNF664-FAM101A, CD109, WDR37, CDC42EP3, STARD13, FAM194C, MTNAP1, DIAPH2, MARCHF1, VSTM2B, PGM5, MCM3, SGSM1, SACM1L, DIRC3, MYO1B, GABRA2, NRDE2, TMEM26, ATRNL1, IGSF21,
EARS2, DNAH10, PZP2P, ELOVL7, GAB3, MTMR10, TPST2, OSCP1, ARHGAP23, GLI2, BNC2, SLC6A7, SNX29, IGFN1, ADAMTS17, CPXM2, MSH5, TXNRD1, RRAS2, NRP2, DCAF8, LINC02389, ARHGAP26, CPNE4, SNCA,
TMCC1, CDYL2, TUBD1, OTX2-AS1, FILIP1, ERN1, EPB41L4A, MRPS15, DEF8, SIGLEC7, TXNDC2, AP1B1, OSMR, INSC, LINC00536, RNF139, KRT38, OR6T1, ZMYND11, METTL25, HSPA12A, HLA-DRA, ENPP6, KIF3A, PRPF31,
ROCK2, NBN, KLHL6, TCF12, CIITA, TSHZ2, LAMA1, TMEM61, PHLDB2, KLHL1, PRKAR2B, TTC21B, DNAJC15, ANXA1, LAMP3, SLC6A1, AAA1, PSAP, GBP2, ZHX2, LSAMP, ENPP2, PDE6C, PDHX, FRMPD4,
OSBPL1A, MOB3B, PUS10, SORBS2, LRIG3, SAAL1, TRAF3, TSPEAR, SCARA5, SYT6, IL33R, CAMK2D, CWC15, ADCY3, CRACDL, FERMT1, VCL, STXBP6, STXBP5L, DGKI, ADGRF5, MCPH1, SLC25A26, NRXN1, HEMK1,
TGFBR2, SHLD1, KRT76, CDK7, MYH13, CELSR1, GADL1, MED31, TANC1, DEFB1, FLRT2, WDR7, GALNT13, USH2A, NIT2, MME, COA6, TSPAN19, DYDC2, ADAM10, TOMM70, EHD2, MYT1L, NAV2, SACK1B,
EEF2K, MLPH, MGST2, MCC, MAP1B, TTC3, RNF150, THADA, CDC42BPB, SMC6, UPF2, KATNAL1, TRIO, WIPF3, CYTH1, UBD, PCDHGB4, KANK1, ELF1, GRID2, LINC01630, RERGL, ITPK1, LCT, HAPLN1,
RHAG, AKAP8L, ST6GALNAC1, GLT8D2, TNFRSF13B, CRYM, TCP11L2, SORCS3, DCLK1, TAGLN3, ITSN2, TNFRSF11B, ZIM2, MBP, IL1RAP, LPAR3, GRIN2A, YTHDC2, MED12L, OTUD3, HOXA11-AS, UBR4, OR10G9, AGBL1, SYNGR1,
GPR158, FAM178B, INTS7, BICC1, PROSER2, LOC100505918, TOX3, EFCAB13, EXT1, SLC26A11, PDE10A, VWA3B, CYB5A, SETDB2, CCDC93, TSHR, TMEM105, IPPK, TGFBR3, KAZN, GCM1, GALNT10, KTN1, MTSS1, FAM167A,
ABTB3, COL5A2, ATP2A3, SLC5A8, ZNF225, BBOX1, LRIG1, EZH2, WIPI1, SEC22A, DMAP1, CRACR2A, POU2F1, NGEF, ADGRF2P, SNPH, LNP1, SLC17A8, ARFRP1, LIMD1, TDRD5, TRERF1, CBS, MB21D2, SVIL,
DGKB, RUNX3, SPTLC3, CAPG, ADAMTS16, IRAG1-AS1, LOC100506124, LONP2, MED13L, TMEM72-AS1, TGFA, SLC22A5, FGD4, RAB3C, VSTM5, MTUS2, DARS1, CYP27C1, PAMR1, SCYL2, PSMD1, GRIP1, MS4A7, MECOM, CASC15,
SULF1, ZBTB16, COQ6, CEP128, EEA1, CTCFL, SIPA1L2, NOTCH4, FOXN4, SKAP1, KCNJ5, POLR3A, ZNF165

Link: http://jjwanglab.org/gwasdb/gwasdb2/gwasdb2/go_trait/DOID:10652
